Smc5-Smc6 complex
Xenopus tropicalis, Gene Ontology annotations

A conserved complex that contains a heterodimer of SMC proteins (Smc5p and Smc6p, or homologs thereof) and several other proteins, and is involved in DNA repair and maintaining cell cycle arrest following DNA damage. In S. cerevisiae, this is an octameric complex called Mms21-Smc5-Smc6 complex, with at least five of its subunits conserved in fission yeast and humans.

Identifier: GO:0030915
Parent terms: is a SUMO ligase complex; part of condensed chromosome
Aspect: cellular component
Evidence codes: IBA biological aspect of ancestor; IEA electronic annotation; ISS sequence or structural similarity

Genes annotated directly (3):
- nsmce1 (NSE1 homolog, SMC5-SMC6 complex component): part of, IEA; ISS; IBA
- nsmce2 (NSE2 (MMS21) homolog, SMC5-SMC6 complex SUMO ligase): part of, IEA; IBA
- nsmce4a (NSE4 homolog A, SMC5-SMC6 complex component): part of, IEA; IBA

Genes annotated directly: part of, IBA (4):
smc6.2 LOC100495796 smc6 smc5
